Gene list: PMC11195173-NIHPP2024.06.14.598925v1-supplement-1.pdf-42-KDM5B_KDM5B
Species: Homo sapiens
Database: Harmonizome dataset Rummagene Transcription Factor Associations 2026
Study: PMC11195173
Set type: transcription factor
Association: gene-transcription factor associations from automated text-mining of biomedical literature
Measurement: association by text-mining

Genes (33):
ADNP ANKRD11 ASXL3 AUTS2 BCL11A BRAF CASK CDKL5 CHAMP1 CNKSR2 CNOT3 CTCF CTNNB1 DYNC1H1 DYRK1A EHMT1 FOXP1 GNAI1 GNAO1 KANSL1 KAT6A KCNQ3 MED13L MSL3 POGZ
SCN8A SETD5 SMAD4 SMARCA2 TBL1XR1 TRIO USP9X ZC4H2
